ornithine carbamoyltransferase activity
Schizosaccharomyces pombe, Gene Ontology annotations

Catalysis of the reaction: carbamoyl phosphate + L-ornithine = phosphate + L-citrulline.

Identifier: GO:0004585
Parent terms: is a carboxyl- or carbamoyltransferase activity
Aspect: molecular function
Evidence codes: IBA biological aspect of ancestor; IEA electronic annotation; IMP mutant phenotype

Genes annotated directly (1):
- arg3 (ornithine carbamoyltransferase Arg3): enables, IMP PMID:1313366; IMP PMID:18849471; IEA; IBA
